Disease: bronchitis
Species: Danio rerio
Database: Alliance of Genome Resources disease annotations
Description: A bronchial disease that is an inflammation of the bronchial tubes. It is caused by bacteria and viruses. The disease has symptom cough with mucus, has symptom shortness of breath, has symptom low fever and has symptom chest tightness.
Identifier: DOID:6132
Synonyms: acute bronchitis; Bronchitides; chest cold; chest infection; chronic bronchitis; CI - chest infection
Parent terms: is a bronchial disease; is a Inflammation; is a Respiratory Tract Infections
Child terms with annotated genes: bronchiolitis (54)
Evidence codes: IEA electronic annotation

Associated genes (1):
- cyp1a (cytochrome P450, family 1, subfamily A): implicated via orthology, IEA based on CYP1A1 (Hsa)

Further genes annotated to more specific terms (54):
hbl2 cxcl11.6 tap2t crp6 crp4 adrb2a ccl39.6 cxcl11.3 cxcl11.7 nos2b ccl35.1 cxcl11.4 crp7 hbl1 il17a/f3 nod2 tap2a tlr9 il13 adrb2b ccl38.1 nos2a mhc1uba mhc1zea mmp9
tap2c ccl35.2 cxcl11.5 apcs tnfrsf1b il17a/f1 ccl38.6 mhc1zca muc5d mhc1zfa foxp3b mhc1zja mbl2 cxcl11.1 hbl4 gc tnfrsf1a cd40 edn1 crp3 mhc1zda il1fma crp5 gzm3.2 il1b
mhc1uma cxcl11.8 mhc1zba foxp3a
